Organism: Sus scrofa
Source: Gene Ontology annotations
Aspect: molecular function
Evidence codes: IEA electronic annotation; ISS sequence or structural similarity

Genes annotated directly (1):
- SLC5A1 (solute carrier family 5 member 1): enables, ISS; IEA

GO term: galactose:sodium symporter activity
Enables the transfer of a solute or solutes from one side of a membrane to the other according to the reaction: galactose(out) + Na+(out) = glucose(in) + Na+(in).
Identifier: GO:0015371
Parent terms: is a galactose transmembrane transporter activity; is a carbohydrate:monoatomic cation symporter activity; is a solute:sodium symporter activity
